Organism: Canis lupus familiaris
Source: Gene Ontology annotations
Aspect: biological process
Evidence codes: IEA electronic annotation

Genes annotated directly (2):
- ABCA1 (ATP binding cassette subfamily A member 1): involved in, IEA
- ABCC1 (ATP binding cassette subfamily C member 1): involved in, IEA

Further genes annotated to more specific terms (1):
ABCB1

GO term: sphingolipid translocation
The movement of a sphingolipid molecule from one leaflet of a membrane bilayer to the opposite leaflet.
Identifier: GO:0099039
Parent terms: is a lipid translocation; is a nitrogen compound transport
Child terms with annotated genes: ceramide translocation (1)
